# Increased red cell hemolysis by shear stress

Organism: Homo sapiens
Source: Human Phenotype Ontology gene annotations

Genes with this phenotype in their diseases (1):
- PIEZO1 (piezo type mechanosensitive ion channel component 1 (Er blood group)): dehydrated hereditary stomatocytosis with or without pseudohyperkalemia and/or perinatal edema (OMIM:194380)

Identifier: HP:0008269
Parent terms: is a Hemolytic anemia
